Organism: Homo sapiens
Source: Gene Ontology annotations
Aspect: biological process
Evidence codes: IBA biological aspect of ancestor; IDA direct assay; IEA electronic annotation

Genes annotated directly (5):
- ACADSB (acyl-CoA dehydrogenase short/branched chain): involved in, IEA
- PON1 (paraoxonase 1): involved in, IDA PMID:7638166; IBA
- PON2 (paraoxonase 2): involved in, IBA
- PON3 (paraoxonase 3): involved in, IDA PMID:15772423; IBA
- PRODH2 (proline dehydrogenase 2): involved in, IEA

Further genes annotated to more specific terms (222):
MAT1A, HADHA, CBS, ACMSD, CARNMT1, ACOX2, ALDH4A1, ACADL, AADAT, EHHADH, PYCR1, MCCC2, BCKDHA, DCXR, AGXT, LDHA, HGD, CAD, MTHFS, HDC, PIPOX, HADHB, HIBCH, DBT, LDHAL6A,
ACOT7, MTLN, PCCB, HPD, AMACR, GLYAT, XYLB, LDHAL6B, IDO1, HSD17B4, GOT1, IVD, GOT2, RIMKLB, CES1P1, CYP4F12, FMO1, CYP26C1, ECHS1, LEP, HSD17B10, DDAH1, KYNU, TST, SDS,
NPL, LDHC, GSTZ1, BLMH, ACAA2, DPEP2, ETFB, FAH, PYCR2, ACSF3, GLUL, CRAT, DLD, ALDH1L2, GPT2, ALDH1L1, PEX2, ACAT1, PAH, MTRR, DPEP1, ABHD1, LDHD, GPT, ACOXL,
ARG1, ADTRP, GNPDA2, ASS1, ECHDC2, CRYL1, ETFA, HMGCL, BDH2, ACADVL, PCCA, HIBADH, AASS, DPEP3, ACBD5, CYP26A1, ABCD2, AUH, BCAT1, ACAA1, HAL, TDO2, CYP26B1, CARNS1, SLC25A21,
PEX13, CPT1A, MCCC1, CSAD, HADH, NOS1, MPST, ABAT, ADIPOQ, LPIN3, ALDH7A1, SLC25A17, PLA2G15, ASRGL1, OAT, A0AAG2SXN7, BCKDHB, CRYM, SLC16A1, GLS, AIG1, NUDT19, UROC1, ECH1, SORD,
AMDHD1, SCP2, PHYH, GLS2, AFMID, NOS2, ACOX1, LPIN2, GCSH, CDO1, CPT2, CPT1B, ABCD1, AGXT2, HACL2, HYKK, ACAD11, FAAH, DDO, ACADM, LOC344967, AGMAT, ECI1, GLUD1, TXN2,
SHMT1, CYP4F2, ALDH18A1, SDSL, HOGA1, GLUD2, DHTKD1, HACL1, IL4I1, ACADS, GCDH, DLAT, PYCR3, RIMKLA, CYP2W1, DECR1, LPIN1, KMO, SLC25A44, CES1, LDHB, ACAD8, ABHD2, NOS3, ALDH6A1,
ABHD3, IDO2, ALDH5A1, MCEE, GLDC, ABCD3, ACOT8, ARHGAP11B, HAO1, ACAD10, BCAT2, HAAO, SLC27A2, NAGK, CROT, MCAT, HMGCLL1, AMT, PPARD, ECHDC1, GAD1, ACOX3, TAT, PPM1K, OTC,
SLC16A3, ETFDH, GNPDA1, CYP4F3, AMDHD2, AASDHPPT, ABCD4, ADSS2, RENBP, ACOT4, PRODH, DAO, ECI2, GCAT, BCKDK, RIDA, QPRT, SHMT2, CYP4A11, HNMT, DECR2, AKR1A1

GO term: carboxylic acid catabolic process
The chemical reactions and pathways resulting in the breakdown of carboxylic acids, any organic acid containing one or more carboxyl (-COOH) groups.
Identifier: GO:0046395
Synonyms: carboxylic acid breakdown; carboxylic acid catabolism; carboxylic acid degradation
Parent terms: is a carboxylic acid metabolic process; is a small molecule catabolic process
Child terms with annotated genes: sulfur amino acid catabolic process (11); aromatic amino acid catabolic process (22); branched-chain amino acid catabolic process (26); N-acetylneuraminate catabolic process (6); leukotriene catabolic process (7); dicarboxylic acid catabolic process (23); monocarboxylic acid catabolic process (104); proteinogenic amino acid catabolic process (100); non-proteinogenic amino acid catabolic process (14)
